microRNA set: RFX1
Species: Homo sapiens
Database: miEAA, miRTarBase mature

microRNAs (28):
hsa-miR-5590-5p, hsa-miR-758-5p, hsa-miR-548z, hsa-miR-6124, hsa-miR-548h-3p, hsa-miR-8069, hsa-miR-124-3p, hsa-miR-587, hsa-miR-548d-3p, hsa-miR-197-3p, hsa-miR-4753-5p, hsa-miR-4776-3p, hsa-miR-346, hsa-miR-6801-5p, hsa-miR-15a-3p, hsa-miR-3148, hsa-miR-92a-1-5p, hsa-miR-548ac, hsa-miR-6826-5p, hsa-miR-3978, hsa-miR-548as-3p, hsa-miR-370-5p, hsa-miR-548bb-3p, hsa-miR-4659b-5p, hsa-miR-153-5p,
hsa-miR-4659a-5p, hsa-miR-578, hsa-miR-10b-3p
